Organism: Homo sapiens
Source: Gene Ontology annotations (part 2 of 3)
Aspect: biological process
Evidence codes: IBA biological aspect of ancestor; IEA electronic annotation; ISS sequence or structural similarity; NAS non-traceable author statement

Complexes and other annotated entities, continued:
- HSALNT0363519: involved in, IEA
- HSALNT0365164: involved in, IEA
- HSALNT0365165: involved in, IEA
- HSALNT0367004: involved in, IEA
- HSALNT0369598: involved in, IEA
- HSALNT0371028: involved in, IEA
- HSALNT0371033: involved in, IEA
- HSALNT0371034: involved in, IEA
- HSALNT0374716: involved in, IEA
- HSALNT0376820: involved in, IEA
- HSALNT0376821: involved in, IEA
- HSALNT0376822: involved in, IEA
- HSALNT0376825: involved in, IEA
- HSALNT0376828: involved in, IEA
- HSALNT0376829: involved in, IEA
- HSALNT0376830: involved in, IEA
- HSALNT0376831: involved in, IEA
- HSALNT0376833: involved in, IEA
- HSALNT0376834: involved in, IEA
- HSALNT0376835: involved in, IEA
- HSALNT0376837: involved in, IEA
- HSALNT0376838: involved in, IEA
- HSALNT0377774: involved in, IEA
- HSALNT0378668: involved in, IEA
- HSALNT0379596: involved in, IEA
- HSALNT0379597: involved in, IEA
- HSALNT0379598: involved in, IEA
- HSALNT0379599: involved in, IEA
- HSALNT0380545: involved in, IEA
- HSALNT0382713: involved in, IEA
- HSALNT0382714: involved in, IEA
- HSALNT0384211: involved in, IEA
- HSALNT0384219: involved in, IEA
- HSALNT0384221: involved in, IEA
- HSALNT0385671: involved in, IEA
- HSALNT0386793: involved in, IEA
- HSALNT0387964: involved in, IEA
- HSALNT0388296: involved in, IEA
- HSALNT0390808: involved in, IEA
- HSALNT0391747: involved in, IEA
- HSALNT0392123: involved in, IEA
- HSALNT0394305: involved in, IEA
- HSALNT0395646: involved in, IEA
- HSALNT0396259: involved in, IEA
- HSALNT0396527: involved in, IEA
- HSALNT0396528: involved in, IEA
- HSALNT0397905: involved in, IEA
- HSALNT0398715: involved in, IEA
- HSALNT0398977: involved in, IEA
- HSALNT0398978: involved in, IEA
- HSALNT0398979: involved in, IEA
- HSALNT0399120: involved in, IEA
- HSALNT0399121: involved in, IEA
- HSALNT0399556: involved in, IEA
- HSALNT0403904: involved in, IEA
- HSALNT0404816: involved in, IEA
- HSALNT0405670: involved in, IEA
- HSALNT0406103: involved in, IEA
- HSALNT0406985: involved in, IEA
- HSALNT0407070: involved in, IEA
- HSALNT0407538: involved in, IEA
- HSALNT0408026: involved in, IEA
- HSALNT0408045: involved in, IEA
- HSALNT0408069: involved in, IEA
- HSALNT0408070: involved in, IEA
- HSALNT0408071: involved in, IEA
- HSALNT0408072: involved in, IEA
- HSALNT0408076: involved in, IEA
- HSALNT0408077: involved in, IEA
- JPX transcript, XIST activator: involved in, IEA
- KMT2E antisense RNA 1: involved in, IEA
- LHRI_LNC1479.1: involved in, IEA
- LHRI_LNC2063.1: involved in, IEA
- LHRI_LNC2063.10: involved in, IEA
- LHRI_LNC2063.11: involved in, IEA
- LHRI_LNC2063.12: involved in, IEA
- LHRI_LNC2063.4: involved in, IEA
- LHRI_LNC2063.7: involved in, IEA
- LHRI_LNC2064.1: involved in, IEA
- LHRI_LNC2064.2: involved in, IEA
- LHRI_LNC32.1: involved in, IEA
- LHRI_LNC32.2: involved in, IEA
- LHRI_LNC32.3: involved in, IEA
- LHRI_LNC516.1: involved in, IEA
- lncAB547.1: involved in, IEA
- long intergenic non-protein coding RNA 1189: involved in, IEA
- long intergenic non-protein coding RNA 1505: involved in, IEA
- long intergenic non-protein coding RNA 2185: involved in, IEA
- long intergenic non-protein coding RNA 2925: involved in, IEA
- long intergenic non-protein coding RNA 352 (LINC00352): involved in, IEA
- long intergenic non-protein coding RNA 499: involved in, IEA
- long non-coding RNA NONHSAT006039.2: involved in, IEA
- long non-coding RNA NONHSAT047808.2: involved in, IEA
- long non-coding RNA NONHSAT053402.2: involved in, IEA
- long non-coding RNA NONHSAT067917.2: involved in, IEA
- long non-coding RNA NONHSAT117559.2: involved in, IEA
- long non-coding RNA NONHSAT118227.2: involved in, IEA
- long non-coding RNA NONHSAT118229.2: involved in, IEA
- long non-coding RNA NONHSAT168677.1: involved in, IEA
- long non-coding RNA NONHSAT168797.1: involved in, IEA
- long non-coding RNA NONHSAT169468.1: involved in, IEA
- long non-coding RNA NONHSAT189323.1: involved in, IEA
- long non-coding RNA NONHSAT192236.1: involved in, IEA
- long non-coding RNA NONHSAT223522.1: involved in, IEA
- Metazoan signal recognition particle RNA: involved in, IEA
- Metazoan signal recognition particle RNA (ENSG00000263419.2, ENSG00000263491.2, ENSG00000264866.2, ENSG00000265326.2): involved in, IEA
- Metazoan signal recognition particle RNA (ENSG00000266191.2): involved in, IEA
- Metazoan signal recognition particle RNA (ENSG00000266381.2): involved in, IEA
- Metazoan signal recognition particle RNA (ENSG00000274171.1, ENSG00000275574.1, ENSG00000278357.1): involved in, IEA
- Metazoan signal recognition particle RNA (ENSG00000275420.1): involved in, IEA
- Metazoan signal recognition particle RNA (ENSG00000275531.1, ENSG00000276295.1): involved in, IEA
- Metazoan signal recognition particle RNA (ENSG00000276377.1): involved in, IEA
- Metazoan signal recognition particle RNA (ENSG00000278553.1): involved in, IEA
- Metazoan signal recognition particle RNA (ENSG00000278781.1): involved in, IEA
- Metazoan signal recognition particle RNA (multiple genes): involved in, IEA
- misc_RNA-SRP_RNA-related: involved in, IEA
- non-coding RNA: involved in, IEA
- non-protein coding lnc-AARD-3:1: involved in, IEA
- non-protein coding lnc-AARD-6:1: involved in, IEA
- non-protein coding lnc-ABCC6-10:1: involved in, IEA
- non-protein coding lnc-ABHD11-1:1: involved in, IEA
- non-protein coding lnc-ABLIM1-3:1: involved in, IEA
- non-protein coding lnc-ABTB1-4:1: involved in, IEA
- non-protein coding lnc-ACAD9-3:1: involved in, IEA
- non-protein coding lnc-ACAP2-2:1: involved in, IEA
- non-protein coding lnc-ACHE-3:1: involved in, IEA
- non-protein coding lnc-ACLY-2:1: involved in, IEA
- non-protein coding lnc-ACTR10-3:1: involved in, IEA
- non-protein coding lnc-ACTR2-3:28: involved in, IEA
- non-protein coding lnc-ACTR3B-2:1: involved in, IEA
- non-protein coding lnc-ACVR1-3:1: involved in, IEA
- non-protein coding lnc-ADA2-4:1: involved in, IEA
- non-protein coding lnc-ADAP2-2:1: involved in, IEA
- non-protein coding lnc-ADCK2-2:1: involved in, IEA
- non-protein coding lnc-ADGRA2-2:1: involved in, IEA
- non-protein coding lnc-ADGRD2-6:1: involved in, IEA
- non-protein coding lnc-ADGRG2-2:1: involved in, IEA
- non-protein coding lnc-ADM2-3:1: involved in, IEA
- non-protein coding lnc-AEBP2-6:1: involved in, IEA
- non-protein coding lnc-AHSP-5:7: involved in, IEA
- non-protein coding lnc-AK5-3:1: involved in, IEA
- non-protein coding lnc-AK6-5:1: involved in, IEA
- non-protein coding lnc-AKIRIN1-12:1: involved in, IEA
- non-protein coding lnc-AKR7A2-1:1: involved in, IEA
- non-protein coding lnc-ALG2-5:1: involved in, IEA
- non-protein coding lnc-AMPD1-1:1: involved in, IEA
- non-protein coding lnc-ANAPC11-7:3: involved in, IEA
- non-protein coding lnc-ANAPC7-1:1: involved in, IEA
- non-protein coding lnc-ANK2-3:1: involved in, IEA
- non-protein coding lnc-ANKRD13C-2:1: involved in, IEA
- non-protein coding lnc-ANKRD30A-5:4: involved in, IEA
- non-protein coding lnc-ANKRD36-3:1: involved in, IEA
- non-protein coding lnc-ANKRD36C-3:1: involved in, IEA
- non-protein coding lnc-ANKRD42-2:9: involved in, IEA
- non-protein coding lnc-ANKRD9-4:1: involved in, IEA
- non-protein coding lnc-ANO2-6:1: involved in, IEA
- non-protein coding lnc-ANO6-5:1: involved in, IEA
- non-protein coding lnc-ANP32A-4:1: involved in, IEA
- non-protein coding lnc-ANXA3-6:1: involved in, IEA
- non-protein coding lnc-ANXA4-5:1: involved in, IEA
- non-protein coding lnc-APBA2-8:1: involved in, IEA
- non-protein coding lnc-APLP1-1:1: involved in, IEA
- non-protein coding lnc-APOL1-1:3: involved in, IEA
- non-protein coding lnc-ARC-2:1: involved in, IEA
- non-protein coding lnc-ARF6-1:1: involved in, IEA
- non-protein coding lnc-ARF6-1:2: involved in, IEA
- non-protein coding lnc-ARG2-7:1: involved in, IEA
- non-protein coding lnc-ARHGAP28-8:1: involved in, IEA
- non-protein coding lnc-ARHGAP5-4:1: involved in, IEA
- non-protein coding lnc-ARHGEF15-1:1: involved in, IEA
- non-protein coding lnc-ARIH1-4:1: involved in, IEA
- non-protein coding lnc-ARL13A-1:1: involved in, IEA
- non-protein coding lnc-ARL6IP4-2:1: involved in, IEA
- non-protein coding lnc-ARSE-3:1: involved in, IEA
- non-protein coding lnc-ARV1-2:1: involved in, IEA
- non-protein coding lnc-ARX-1:1: involved in, IEA
- non-protein coding lnc-ASPG-4:1: involved in, IEA
- non-protein coding lnc-ASS1-1:1: involved in, IEA
- non-protein coding lnc-ATF7IP2-7:1: involved in, IEA
- non-protein coding lnc-ATG2B-22:1: involved in, IEA
- non-protein coding lnc-ATP13A4-7:1: involved in, IEA
- non-protein coding lnc-ATP6AP1L-7:1: involved in, IEA
- non-protein coding lnc-ATP6AP2-15:1: involved in, IEA
- non-protein coding lnc-ATP6V1B1-1:1: involved in, IEA
- non-protein coding lnc-ATP6V1C1-8:1: involved in, IEA
- non-protein coding lnc-ATP6V1C2-5:1: involved in, IEA
- non-protein coding lnc-ATP6V1C2-5:2: involved in, IEA
- non-protein coding lnc-ATP6V1C2-5:3: involved in, IEA
- non-protein coding lnc-ATP6V1C2-5:4: involved in, IEA
- non-protein coding lnc-ATP6V1E2-6:1: involved in, IEA
- non-protein coding lnc-ATXN3-2:1: involved in, IEA
- non-protein coding lnc-BAG3-5:1: involved in, IEA
- non-protein coding lnc-BASP1-15:1: involved in, IEA
- non-protein coding lnc-BBS4-2:1: involved in, IEA
- non-protein coding lnc-BCL11B-6:1: involved in, IEA
- non-protein coding lnc-BCOR-8:1: involved in, IEA
- non-protein coding lnc-BICRA-3:2: involved in, IEA
- non-protein coding lnc-BMPER-6:1: involved in, IEA
- non-protein coding lnc-BTD-2:1: involved in, IEA
- non-protein coding lnc-BTF3L4-3:1: involved in, IEA
- non-protein coding lnc-BTF3L4-4:1: involved in, IEA
- non-protein coding lnc-C11orf58-3:1: involved in, IEA
- non-protein coding lnc-C1orf112-2:1: involved in, IEA
- non-protein coding lnc-C1orf21-4:1: involved in, IEA
- non-protein coding lnc-C1orf87-4:1: involved in, IEA
- non-protein coding lnc-C22orf42-3:1: involved in, IEA
- non-protein coding lnc-C2orf71-6:1: involved in, IEA
- non-protein coding lnc-C6orf229-5:1: involved in, IEA
- non-protein coding lnc-C7orf33-6:1: involved in, IEA
- non-protein coding lnc-C9orf131-2:1: involved in, IEA
- non-protein coding lnc-CA14-3:1: involved in, IEA
- non-protein coding lnc-CA9-2:1: involved in, IEA
- non-protein coding lnc-CABLES1-2:1: involved in, IEA
- non-protein coding lnc-CACNG5-3:1: involved in, IEA
- non-protein coding lnc-CADM4-1:1: involved in, IEA
- non-protein coding lnc-CALM2-11:1: involved in, IEA
- non-protein coding lnc-CALR3-5:1: involved in, IEA
- non-protein coding lnc-CASK-3:1: involved in, IEA
- non-protein coding lnc-CBFB-3:1: involved in, IEA
- non-protein coding lnc-CCDC13-1:2: involved in, IEA
- non-protein coding lnc-CCDC149-2:1: involved in, IEA
- non-protein coding lnc-CCDC150-5:1: involved in, IEA
- non-protein coding lnc-CCDC84-1:1: involved in, IEA
- non-protein coding lnc-CCL4-1:1: involved in, IEA
- non-protein coding lnc-CCNH-6:1: involved in, IEA
- non-protein coding lnc-CCNL2-2:1: involved in, IEA
- non-protein coding lnc-CD36-2:1: involved in, IEA
- non-protein coding lnc-CDC27-2:14: involved in, IEA
- non-protein coding lnc-CDK13-5:1: involved in, IEA
- non-protein coding lnc-CDK8-3:1: involved in, IEA
- non-protein coding lnc-CDR2-6:1: involved in, IEA
- non-protein coding lnc-CDY1B-8:1: involved in, IEA
- non-protein coding lnc-CELA3A-3:1: involved in, IEA
- non-protein coding lnc-CELA3B-1:1: involved in, IEA
- non-protein coding lnc-CENPO-4:2: involved in, IEA
- non-protein coding lnc-CENPS-CORT-6:1: involved in, IEA
- non-protein coding lnc-CEP295-3:1: involved in, IEA
- non-protein coding lnc-CEP350-2:1: involved in, IEA
- non-protein coding lnc-CERS6-2:1: involved in, IEA
- non-protein coding lnc-CES1-5:1: involved in, IEA
- non-protein coding lnc-CFAP77-5:1: involved in, IEA
- non-protein coding lnc-CFH-4:4: involved in, IEA
- non-protein coding lnc-CHEK2-1:1: involved in, IEA
- non-protein coding lnc-CHRFAM7A-3:1: involved in, IEA
- non-protein coding lnc-CIR1-4:1: involved in, IEA
- non-protein coding lnc-CLDN16-6:1: involved in, IEA
- non-protein coding lnc-CLEC18B-2:5: involved in, IEA
- non-protein coding lnc-CNN1-2:1: involved in, IEA
- non-protein coding lnc-CNTLN-4:1: involved in, IEA
- non-protein coding lnc-CNTNAP2-1:1: involved in, IEA
- non-protein coding lnc-CNTNAP2-2:1: involved in, IEA
- non-protein coding lnc-COL25A1-5:1: involved in, IEA
- non-protein coding lnc-COL4A1-4:1: involved in, IEA
- non-protein coding lnc-COPS2-4:1: involved in, IEA
- non-protein coding lnc-COPS2-5:1: involved in, IEA
- non-protein coding lnc-COX4I1-5:1: involved in, IEA
- non-protein coding lnc-COX6C-2:1: involved in, IEA
- non-protein coding lnc-CPB2-2:1: involved in, IEA
- non-protein coding lnc-CPHXL-2:1: involved in, IEA
- non-protein coding lnc-CREB5-5:1: involved in, IEA
- non-protein coding lnc-CRLF3-5:1: involved in, IEA
- non-protein coding lnc-CRLF3-5:2: involved in, IEA
- non-protein coding lnc-CRTAP-2:1: involved in, IEA
- non-protein coding lnc-CSMD1-11:1: involved in, IEA
- non-protein coding lnc-CSNK2A2-1:1: involved in, IEA
- non-protein coding lnc-CSPG5-1:1: involved in, IEA
- non-protein coding lnc-CT83-7:1: involved in, IEA
- non-protein coding lnc-CTBP2-6:1: involved in, IEA
- non-protein coding lnc-CTNNA2-6:1: involved in, IEA
- non-protein coding lnc-CTPS2-2:1: involved in, IEA
- non-protein coding lnc-CUL1-1:2: involved in, IEA
- non-protein coding lnc-CUL1-1:4: involved in, IEA
- non-protein coding lnc-CUL1-1:5: involved in, IEA
- non-protein coding lnc-CXCR5-2:1: involved in, IEA
- non-protein coding lnc-CYFIP1-6:1: involved in, IEA
- non-protein coding lnc-CYTH1-3:1: involved in, IEA
- non-protein coding lnc-CYTH1-3:2: involved in, IEA
- non-protein coding lnc-DAB2IP-2:1: involved in, IEA
- non-protein coding lnc-DACT3-2:1: involved in, IEA
- non-protein coding lnc-DALRD3-1:10: involved in, IEA
- non-protein coding lnc-DALRD3-1:9: involved in, IEA
- non-protein coding lnc-DDO-1:1: involved in, IEA
- non-protein coding lnc-DDX6-3:3: involved in, IEA
- non-protein coding lnc-DEPTOR-2:1: involved in, IEA
- non-protein coding lnc-DERL3-3:1: involved in, IEA
- non-protein coding lnc-DGKH-4:1: involved in, IEA
- non-protein coding lnc-DHRS1-1:1: involved in, IEA
- non-protein coding lnc-DHX35-5:1: involved in, IEA
- non-protein coding lnc-DHX36-8:1: involved in, IEA
- non-protein coding lnc-DIAPH2-6:1: involved in, IEA
- non-protein coding lnc-DISC1-6:1: involved in, IEA
- non-protein coding lnc-DLX2-4:12: involved in, IEA
- non-protein coding lnc-DLX5-4:1: involved in, IEA
- non-protein coding lnc-DNAJC12-4:1: involved in, IEA
- non-protein coding lnc-DNAJC19-7:1: involved in, IEA
- non-protein coding lnc-DNAJC3-3:1: involved in, IEA
- non-protein coding lnc-DPRX-1:1: involved in, IEA
- non-protein coding lnc-DTWD2-9:1: involved in, IEA
- non-protein coding lnc-DUSP26-4:1: involved in, IEA
- non-protein coding lnc-DUSP9-2:1: involved in, IEA
- non-protein coding lnc-DYNLL2-6:1: involved in, IEA
- non-protein coding lnc-DZANK1-6:1: involved in, IEA
- non-protein coding lnc-EFCAB7-4:1: involved in, IEA
- non-protein coding lnc-EFNA5-4:1: involved in, IEA
- non-protein coding lnc-EGF-2:1: involved in, IEA
- non-protein coding lnc-EHBP1-3:1: involved in, IEA
- non-protein coding lnc-EIF1B-1:1: involved in, IEA
- non-protein coding lnc-ELOVL1-1:5: involved in, IEA
- non-protein coding lnc-ELOVL1-1:6: involved in, IEA
- non-protein coding lnc-EMILIN3-1:1: involved in, IEA
- non-protein coding lnc-EPB41-1:1: involved in, IEA
- non-protein coding lnc-EPCAM-8:2: involved in, IEA
- non-protein coding lnc-ESM1-5:1: involved in, IEA
- non-protein coding lnc-ETV3L-1:1: involved in, IEA
- non-protein coding lnc-EXOC8-1:1: involved in, IEA
- non-protein coding lnc-F11-2:9: involved in, IEA
- non-protein coding lnc-F2RL2-4:1: involved in, IEA
- non-protein coding lnc-F9-5:1: involved in, IEA
- non-protein coding lnc-FAM153C-1:6: involved in, IEA
- non-protein coding lnc-FAM174A-5:1: involved in, IEA
- non-protein coding lnc-FAM198A-4:1: involved in, IEA
- non-protein coding lnc-FAM208B-6:1: involved in, IEA
- non-protein coding lnc-FAM217A-1:2: involved in, IEA
- non-protein coding lnc-FAM217A-1:4: involved in, IEA
- non-protein coding lnc-FAM217A-1:5: involved in, IEA
- non-protein coding lnc-FAM217A-1:6: involved in, IEA
- non-protein coding lnc-FAM217A-1:7: involved in, IEA
- non-protein coding lnc-FAM45A-5:1: involved in, IEA
- non-protein coding lnc-FAM69A-1:1: involved in, IEA
- non-protein coding lnc-FAM83D-1:1: involved in, IEA
- non-protein coding lnc-FARP1-7:1: involved in, IEA
- non-protein coding lnc-FBXO22-2:1: involved in, IEA
- non-protein coding lnc-FCRLB-1:1: involved in, IEA
- non-protein coding lnc-FEZF2-5:1: involved in, IEA
- non-protein coding lnc-FGF9-6:1: involved in, IEA
- non-protein coding lnc-FMOD-2:2: involved in, IEA
- non-protein coding lnc-FMOD-2:3: involved in, IEA
- non-protein coding lnc-FMOD-2:4: involved in, IEA
- non-protein coding lnc-FMOD-2:6: involved in, IEA
- non-protein coding lnc-FOXC1-7:1: involved in, IEA
- non-protein coding lnc-FOXN4-2:1: involved in, IEA
- non-protein coding lnc-FRMD4B-3:1: involved in, IEA
- non-protein coding lnc-FUNDC1-1:1: involved in, IEA
- non-protein coding lnc-FUT9-3:1: involved in, IEA
- non-protein coding lnc-GABPB1-2:1: involved in, IEA
- non-protein coding lnc-GABRP-1:1: involved in, IEA
- non-protein coding lnc-GALE-3:1: involved in, IEA
- non-protein coding lnc-GALNT7-3:1: involved in, IEA
- non-protein coding lnc-GAP43-10:1: involved in, IEA
- non-protein coding lnc-GBE1-10:1: involved in, IEA
- non-protein coding lnc-GDAP1L1-3:1: involved in, IEA
- non-protein coding lnc-GDPGP1-6:1: involved in, IEA
- non-protein coding lnc-GFI1-1:1: involved in, IEA
- non-protein coding lnc-GGCX-2:1: involved in, IEA
- non-protein coding lnc-GGPS1-11:1: involved in, IEA
- non-protein coding lnc-GIGYF2-3:1: involved in, IEA
- non-protein coding lnc-GIPR-2:1: involved in, IEA
- non-protein coding lnc-GJA10-21:1: involved in, IEA
- non-protein coding lnc-GJB5-2:1: involved in, IEA
- non-protein coding lnc-GLP1R-4:1: involved in, IEA
- non-protein coding lnc-GLUD1-6:1: involved in, IEA
- non-protein coding lnc-GNA13-6:1: involved in, IEA
- non-protein coding lnc-GNAI1-3:1: involved in, IEA
- non-protein coding lnc-GNG12-2:1: involved in, IEA
- non-protein coding lnc-GNLY-3:1: involved in, IEA
- non-protein coding lnc-GNLY-3:2: involved in, IEA
- non-protein coding lnc-GOLGA6L2-3:1: involved in, IEA
- non-protein coding lnc-GOLGA6L4-3:1: involved in, IEA
- non-protein coding lnc-GOLGA6L6-7:1: involved in, IEA
- non-protein coding lnc-GOLGA6L7-3:1: involved in, IEA
- non-protein coding lnc-GOLGA8H-5:1: involved in, IEA
- non-protein coding lnc-GOLGA8J-2:4: involved in, IEA
- non-protein coding lnc-GOLGA8O-2:1: involved in, IEA
- non-protein coding lnc-GOLGA8Q-2:1: involved in, IEA
- non-protein coding lnc-GOLGB1-2:1: involved in, IEA
- non-protein coding lnc-GOSR2-1:1: involved in, IEA
- non-protein coding lnc-GPR151-3:1: involved in, IEA
- non-protein coding lnc-GPR27-7:1: involved in, IEA
- non-protein coding lnc-GRAMD4-2:7: involved in, IEA
- non-protein coding lnc-GRHL2-17:1: involved in, IEA
- non-protein coding lnc-GRIN2A-3:1: involved in, IEA
- non-protein coding lnc-GSG1-1:1: involved in, IEA
- non-protein coding lnc-GSK3B-1:1: involved in, IEA
- non-protein coding lnc-GSN-3:1: involved in, IEA
- non-protein coding lnc-GSN-3:2: involved in, IEA
- non-protein coding lnc-GTF2B-8:1: involved in, IEA
- non-protein coding lnc-GTF2F2-10:1: involved in, IEA
- non-protein coding lnc-GUF1-8:1: involved in, IEA
- non-protein coding lnc-H1FOO-1:1: involved in, IEA
- non-protein coding lnc-HACL1-3:1: involved in, IEA
- non-protein coding lnc-HAO1-4:1: involved in, IEA
- non-protein coding lnc-HAUS8-3:1: involved in, IEA
- non-protein coding lnc-HBEGF-2:11: involved in, IEA
- non-protein coding lnc-HBEGF-2:8: involved in, IEA
- non-protein coding lnc-HDDC3-5:1: involved in, IEA
- non-protein coding lnc-HERC4-3:1: involved in, IEA
- non-protein coding lnc-HES1-6:1: involved in, IEA
- non-protein coding lnc-HEXB-3:1: involved in, IEA
- non-protein coding lnc-HNRNPAB-6:1: involved in, IEA
- non-protein coding lnc-HOGA1-1:1: involved in, IEA
- non-protein coding lnc-HOMER3-1:1: involved in, IEA
- non-protein coding lnc-HOOK3-2:1: involved in, IEA
- non-protein coding lnc-HOXB13-1:1: involved in, IEA
- non-protein coding lnc-HSD17B13-2:1: involved in, IEA
- non-protein coding lnc-HSD17B2-7:1: involved in, IEA
- non-protein coding lnc-HSD17B7-4:1: involved in, IEA
- non-protein coding lnc-HSP90AA1-11:1: involved in, IEA
- non-protein coding lnc-HSPA5-4:1: involved in, IEA
- non-protein coding lnc-HSPB8-6:1: involved in, IEA
- non-protein coding lnc-HTR1E-3:1: involved in, IEA
- non-protein coding lnc-HVCN1-1:1: involved in, IEA
- non-protein coding lnc-IER5L-3:1: involved in, IEA
- non-protein coding lnc-IFT74-5:1: involved in, IEA
- non-protein coding lnc-IGLL1-6:1: involved in, IEA
- non-protein coding lnc-IGSF1-3:1: involved in, IEA
- non-protein coding lnc-IKZF1-14:1: involved in, IEA
- non-protein coding lnc-IL10-5:3: involved in, IEA
- non-protein coding lnc-IL13RA2-7:1: involved in, IEA
- non-protein coding lnc-IL17A-3:1: involved in, IEA
- non-protein coding lnc-IL5RA-13:1: involved in, IEA
- non-protein coding lnc-INO80-3:1: involved in, IEA
- non-protein coding lnc-INSIG2-5:1: involved in, IEA
- non-protein coding lnc-INTS2-2:1: involved in, IEA
- non-protein coding lnc-INTS6-5:1: involved in, IEA
- non-protein coding lnc-IQCF2-2:1: involved in, IEA
- non-protein coding lnc-IRF5-1:1: involved in, IEA
- non-protein coding lnc-ISM2-2:1: involved in, IEA
- non-protein coding lnc-ITGA2B-1:1: involved in, IEA
- non-protein coding lnc-ITGB1-5:1: involved in, IEA
- non-protein coding lnc-ITPR3-8:1: involved in, IEA
- non-protein coding lnc-JADE2-3:1: involved in, IEA
- non-protein coding lnc-JAK1-10:1: involved in, IEA
- non-protein coding lnc-JARID2-3:1: involved in, IEA
- non-protein coding lnc-JUP-2:1: involved in, IEA
- non-protein coding lnc-KANSL1-2:1: involved in, IEA
- non-protein coding lnc-KAT5-1:1: involved in, IEA
- non-protein coding lnc-KAT6A-2:1: involved in, IEA
- non-protein coding lnc-KAT6A-3:1: involved in, IEA
- non-protein coding lnc-KBTBD4-2:1: involved in, IEA
- non-protein coding lnc-KBTBD8-2:1: involved in, IEA
- non-protein coding lnc-KCNA4-6:1: involved in, IEA
- non-protein coding lnc-KCNE1B-9:1: involved in, IEA
- non-protein coding lnc-KCNMA1-6:1: involved in, IEA
- non-protein coding lnc-KCTD16-2:1: involved in, IEA
- non-protein coding lnc-KCTD20-3:1: involved in, IEA
- non-protein coding lnc-KCTD8-3:1: involved in, IEA
- non-protein coding lnc-KDM4C-18:1: involved in, IEA
- non-protein coding lnc-KDM4C-5:10: involved in, IEA
- non-protein coding lnc-KDM4C-5:9: involved in, IEA
- non-protein coding lnc-KDR-5:1: involved in, IEA
- non-protein coding lnc-KIAA0930-1:5: involved in, IEA
- non-protein coding lnc-KIAA1755-14:1: involved in, IEA
- non-protein coding lnc-KIAA2013-1:1: involved in, IEA
- non-protein coding lnc-KIF5B-1:1: involved in, IEA
- non-protein coding lnc-KLF18-8:1: involved in, IEA
- non-protein coding lnc-KLF4-3:2: involved in, IEA
- non-protein coding lnc-KLHL1-8:1: involved in, IEA
- non-protein coding lnc-KLLN-3:1: involved in, IEA
- non-protein coding lnc-KMT2C-6:3: involved in, IEA
- non-protein coding lnc-KMT2C-6:4: involved in, IEA
- non-protein coding lnc-L1TD1-5:1: involved in, IEA
- non-protein coding lnc-LDLR-2:1: involved in, IEA
- non-protein coding lnc-LETM1-1:1: involved in, IEA
- non-protein coding lnc-LGALS2-3:1: involved in, IEA
- non-protein coding lnc-LHFPL3-2:1: involved in, IEA
- non-protein coding lnc-LHFPL3-2:2: involved in, IEA
- non-protein coding lnc-LIAS-4:1: involved in, IEA
- non-protein coding lnc-LIF-4:1: involved in, IEA
- non-protein coding lnc-LIMD1-4:1: involved in, IEA
- non-protein coding lnc-LINC02203-18:1: involved in, IEA
- non-protein coding lnc-LMO4-2:18: involved in, IEA
- non-protein coding lnc-LMO4-2:19: involved in, IEA
- non-protein coding lnc-LMO7DN-5:1: involved in, IEA
- non-protein coding lnc-LMTK2-2:1: involved in, IEA
- non-protein coding lnc-LMTK2-3:1: involved in, IEA
- non-protein coding lnc-LPIN1-5:1: involved in, IEA
- non-protein coding lnc-LRMP-7:1: involved in, IEA
- non-protein coding lnc-LRR1-1:2: involved in, IEA
- non-protein coding lnc-LRR1-1:3: involved in, IEA
- non-protein coding lnc-LRR1-1:4: involved in, IEA
- non-protein coding lnc-LRRC37A3-3:3: involved in, IEA
- non-protein coding lnc-LTA4H-4:1: involved in, IEA
- non-protein coding lnc-LYZL2-3:1: involved in, IEA
- non-protein coding lnc-LYZL2-4:1: involved in, IEA
- non-protein coding lnc-MAFF-4:1: involved in, IEA
- non-protein coding lnc-MAGIX-2:1: involved in, IEA
- non-protein coding lnc-MAK16-9:1: involved in, IEA
- non-protein coding lnc-MALT1-6:1: involved in, IEA
- non-protein coding lnc-MANBA-3:1: involved in, IEA
- non-protein coding lnc-MAP1LC3B2-16:2: involved in, IEA
- non-protein coding lnc-MAP3K5-3:3: involved in, IEA
- non-protein coding lnc-MAP4-1:1: involved in, IEA
- non-protein coding lnc-MAP4K5-4:1: involved in, IEA
- non-protein coding lnc-MAPK1-1:1: involved in, IEA
- non-protein coding lnc-MAX-2:8: involved in, IEA

GO term: SRP-dependent cotranslational protein targeting to membrane, signal sequence recognition
The process in which SRP binds to the signal peptide in a nascent protein, causing protein elongation to pause, during cotranslational membrane targeting.
Identifier: GO:0006617
Synonyms: signal sequence recognition during SRP-dependent cotranslational protein targeting to membrane; SRP-dependent cotranslational membrane targeting, signal sequence recognition; SRP-dependent cotranslational protein-membrane targeting, signal sequence recognition
Parent terms: is a protein-containing complex assembly; part of SRP-dependent cotranslational protein targeting to membrane
